Relations of Homo sapiens USP46 in curated interaction databases, through Pathway Commons

USP46 interacts with ACTB (IntAct/BioGRID) [PMID 26186194, 28514442]; ALDH9A1 (IntAct/BioGRID) [PMID 19615732]; ANKEF1 (BioGRID) [PMID 33961781]; ATG9A (BioGRID) [PMID 34369648]; ATXN1 (IntAct) [PMID 32814053]; CHRM3 (IntAct/BioGRID) [PMID 28514442, 33961781]; CIRBP (BioGRID) [PMID 24981860]; DMWD (IntAct/BioGRID) [PMID 19615732, 21183687, 26186194, 28514442, 33961781]; EIF2AK4 (IntAct/BioGRID) [PMID 19615732]; ERP44 (IntAct/BioGRID) [PMID 19615732]; FAXC (BioGRID) [PMID 33961781]; GORASP1 (IntAct/BioGRID) [PMID 28514442, 33961781]; GRIA1 (BioGRID) [PMID 26077708]; H2AC20 (BioGRID) [PMID 21183687]; H2BC21 (BioGRID) [PMID 21183687]; H2BC9 (IntAct/BioGRID) [PMID 30021884]; HNF4A (BIND) [PMID 14988562]; HSPA8 (IntAct/BioGRID) [PMID 26186194, 28514442]; IFI30 (IntAct/BioGRID) [PMID 26186194, 28514442, 33961781]; IGDCC4 (BioGRID) [PMID 33961781]; IGFBP1 (IntAct/BioGRID) [PMID 28514442]; IQGAP1 (IntAct/BioGRID) [PMID 19615732]; KCNK3 (IntAct) [PMID 36012204]; MAPK8IP2 (IntAct/BioGRID) [PMID 25814554]; MAVS (BioGRID) [PMID 30410068].
USP46 interacts with MYL6 (BioGRID) [PMID 19615732]; MYL6B (IntAct) [PMID 19615732]; ONECUT1 (BIND) [PMID 14988562]; OPALIN (BioGRID) [PMID 33961781]; PGAM1 (BioGRID) [PMID 36335636]; PHLPP1 (IntAct/BioGRID) [PMID 19615732, 22391563, 24145035, 26186194, 27880917, 28514442 and 2 more]; PHLPP2 (IntAct/BioGRID) [PMID 19615732, 26186194, 27880917, 28514442, 33961781]; PJA2 (IntAct/BioGRID) [PMID 19615732]; PPP1R9B (IntAct/BioGRID) [PMID 19615732]; PTGER3 (BioGRID) [PMID 26186194]; RAD51AP1 (IntAct/BioGRID) [PMID 19615732, 26186194, 28514442, 33961781]; RNF19B (IntAct/BioGRID) [PMID 28514442, 33961781]; RPS27A (BioGRID) [PMID 22043315]; SET (IntAct/BioGRID) [PMID 19615732]; SGO1 (BioGRID) [PMID 33961781]; SHOC2 (BioGRID) [PMID 34553755]; SNX2 (IntAct/BioGRID) [PMID 26186194, 28514442, 33961781]; SNX6 (IntAct/BioGRID) [PMID 26186194, 28514442, 33961781]; STK4 (BioGRID) [PMID 34029571]; THUMPD3 (IntAct/BioGRID) [PMID 28514442, 33961781]; TSPYL6 (IntAct/BioGRID) [PMID 28514442, 33961781]; UBA52 (BioGRID) [PMID 22043315]; UBB (BioGRID) [PMID 22043315, 27650958]; UBC (BioGRID) [PMID 22043315, 29576527]; USH1C (IntAct/BioGRID) [PMID 27173435].
USP46 interacts with USP1 (BioGRID) [PMID 24981860]; USP12 (IntAct/BioGRID) [PMID 19615732, 24981860, 26811477]; VSX1 (IntAct/BioGRID) [PMID 35140242]; WDR20 (IntAct/BioGRID) [PMID 19615732, 20147737, 21183687, 24981860, 26186194, 28514442 and 2 more]; WDR26 (BioGRID) [PMID 21183687]; WDR48 (IntAct/DIP/BioGRID) [PMID 19075014, 19615732, 21183687, 24850727, 24981860, 25744535 and 6 more]; WDR77 (BioGRID) [PMID 21183687]; XPO1 (BioGRID) [PMID 26673895]; YWHAB (BioGRID) [PMID 35271311]; YWHAE (BioGRID) [PMID 35271311]; YWHAG (BioGRID) [PMID 35271311]; YWHAH (IntAct/BioGRID) [PMID 19615732]; YWHAZ (BioGRID) [PMID 35271311].
USP46 is in a complex with WDR20 (CORUM) [PMID 20147737]; WDR48 (CORUM) [PMID 19075014, 20147737].